Organism: Homo sapiens
Source: Harmonizome dataset GeneRIF Biological Term Annotations
Set type: biological term
Association: gene-biological term associations from literature-supported statements describing functions of genes
Measurement: association by literature curation

Genes (52):
- AFG3L2 (AFG3 like matrix AAA peptidase subunit 2)
- APLP2 (amyloid beta precursor like protein 2)
- APOE (apolipoprotein E)
- APTX (aprataxin)
- ASIC1 (acid sensing ion channel subunit 1)
- ATN1 (atrophin 1)
- ATXN1 (ataxin 1)
- ATXN10 (ataxin 10)
- ATXN1L (ataxin 1 like)
- ATXN2 (ataxin 2)
- ATXN3 (ataxin 3)
- ATXN7 (ataxin 7)
- ATXN8 (ataxin 8)
- ATXN8OS (ATXN8 opposite strand lncRNA)
- BEAN1 (brain expressed associated with NEDD4 1)
- CACNA1A (calcium voltage-gated channel subunit alpha1 A)
- CCDC88C (coiled-coil and HOOK domain protein 88C)
- CNTN4 (contactin 4)
- EEF2 (eukaryotic translation elongation factor 2)
- ELOVL4 (ELOVL fatty acid elongase 4)
- FGF14 (fibroblast growth factor 14)
- GRM1 (glutamate metabotropic receptor 1)
- H2AX (H2A.X variant histone)
- HGF (hepatocyte growth factor)
- HSPA4 (heat shock protein family A (Hsp70) member 4)
- HTT (huntingtin)
- IFNB1 (interferon beta 1)
- ITPR1 (inositol 1,4,5-trisphosphate receptor type 1)
- KCNC3 (potassium voltage-gated channel subfamily C member 3)
- KCND3 (potassium voltage-gated channel subfamily D member 3)
- MT-ATP6 (mitochondrially encoded ATP synthase 6)
- NEDD4 (NEDD4 E3 ubiquitin protein ligase)
- NOP56 (NOP56 ribonucleoprotein)
- PDYN (prodynorphin)
- PICK1 (protein interacting with PRKCA 1)
- PLEKHG4 (pleckstrin homology and RhoGEF domain containing G4)
- PPP2R2B (protein phosphatase 2 regulatory subunit Bbeta)
- PRKCG (protein kinase C gamma)
- PSEN1 (presenilin 1)
- SORBS1 (sorbin and SH3 domain containing 1)
- SPTBN2 (spectrin beta, non-erythrocytic 2)
- STUB1 (STIP1 homology and U-box containing protein 1)
- SUMF1 (sulfatase modifying factor 1)
- TBP (TATA-box binding protein)
- TDP1 (tyrosyl-DNA phosphodiesterase 1)
- TGM6 (transglutaminase 6)
- TMEM240 (transmembrane protein 240)
- TTBK2 (tau tubulin kinase 2)
- TTC19 (tetratricopeptide repeat domain 19)
- TTPA (alpha tocopherol transfer protein)
- TWNK (twinkle mtDNA helicase)
- VCP (valosin containing protein)

Gene set: spinocerebellar
